Organism: Homo sapiens
Source: GenCC gene-disease validity submissions

Genes (1):
- PINK1 (PTEN induced kinase 1): definitive (autosomal recessive, Ambry Genetics); limited (autosomal dominant, Ambry Genetics); strong (autosomal recessive, Genomics England PanelApp); strong (autosomal recessive, Labcorp Genetics (formerly Invitae)) PMID:15087508 PMID:15349870

Disease: autosomal recessive early-onset Parkinson disease 6
Identifier: MONDO:0011613
